Cell type: T cell, Bone marrow, Melanoma
Species: Mus musculus
Database: CellMarker 2.0
Cell Ontology: CL:0000084
Papers: MicroRNA-155 coordinates the immunological landscape within murine melanoma and correlates with immunity in human cancers. JCI insight 2019 (PMID 30721153)
Tissue: Bone marrow
Condition: Melanoma

Marker genes (5):
- Cd27 (CD27 antigen): experiment (PMID 30721153)
- Cd44 (CD44 antigen): experiment (PMID 30721153)
- Gzmb (granzyme B): experiment (PMID 30721153)
- Ifng (interferon gamma): experiment (PMID 30721153)
- Pdcd1 (programmed cell death 1): experiment (PMID 30721153)
